# HEPATITIS B

Organism: Homo sapiens
Source: Enrichr library GWAS Catalog 2025
Set type: genes mapped to variants associated with a trait
Resource: https://www.ebi.ac.uk/gwas

Genes (10):
- HLA-DQB2 (major histocompatibility complex, class II, DQ beta 2)
- UBE2L3 (ubiquitin conjugating enzyme E2 L3)
- GRIN2A (glutamate ionotropic receptor NMDA type subunit 2A)
- HLA-DPB1 (major histocompatibility complex, class II, DP beta 1)
- HLA-DRA (major histocompatibility complex, class II, DR alpha)
- HLA-C (major histocompatibility complex, class I, C)
- HLA-DPA1 (major histocompatibility complex, class II, DP alpha 1)
- HLA-DQB1 (major histocompatibility complex, class II, DQ beta 1)
- AFG1L (AFG1 like ATPase)
- HLA-DRB1 (major histocompatibility complex, class II, DR beta 1)
